Organism: Danio rerio
Source: Alliance of Genome Resources disease annotations
Evidence codes: IEA electronic annotation

Associated genes (1):
- kcnk9 (potassium two pore domain channel subfamily K member 9): implicated via orthology, IEA based on KCNK9 (Hsa)

Disease: Birk-Barel syndrome
A syndrome that is characterized by intellectual disability, hypotonia, hyperactivity and facies, has material basis in heterozygous mutation in the KCNK9 gene on chromosome 8q24.
Identifier: DOID:0050675
Synonyms: BIBARS; Birk-Barel intellectual disability dysmorphism syndrome; Birk-Barel mental retardation dysmorphism syndrome; KCNK9-RELATED CONDITION; mental retardation with hypotonia and facial dysmorphism
Parent terms: is a autosomal dominant disease; is a intellectual disability; is a syndrome; is a Muscle Hypotonia; is a Craniofacial Abnormalities
